Gene list: 11 GEO datasets were analyzed using geo2r to arrive at the list of genes downregulated during tuberculosis
Species: Homo sapiens
Database: Enrichr library Enrichr Users Contributed Lists 2020
Set type: gene lists contributed by users
Resource: https://maayanlab.cloud/Enrichr

Genes (118):
OAS3, SOCS3, FCGR1A, RAB20, TAS2R50, AIM2, IFIT3, REEP1, TSPAN8, SLC35G5, TMEM119, CLEC4D, GABRG2, EFCAB9, P2RY14, B3GNT9, SULT1C3, PRM2, G0S2, GPR42, OR6C1, C1QC, SLC22A2, MMP21, SMARCD3,
TRPM5, FCGR1BP, CD177, GBP5, SLC35G4, CASP4, ERFE, COL25A1, CD274, GBP2, TAS2R36, CASP5, CTNS, ANKRD22, GPR84, MPZ, INHA, OR5M8, TAS2R45, KCNA4, ATF3, PCDHA3, TAS2R33, ANXA3, IFI44L,
FAM20A, KRT15, TAS2R46, MT1X, PLSCR1, TAS2R30, TNFAIP6, SAMSN1, FCGR3A, IL9, CLDN14, EPS8L2, PLP1, KRTAP4-11, BCAS1, CCDC54, MT2A, BATF2, IGFBP2, SULT1C4, MEIS2, SLC35G3, AGXT2, PASD1, MDK,
CREB5, OR8B8, MACROD2, FCGR3B, C1QB, BACH1, HOXD8, TBX10, KRTAP4-12, KLHDC1, SERPING1, KREMEN1, TMEM232, NRG2, TAS2R43, TAS2R20, KRTAP4-6, CNN1, TAS2R31, UGT1A6, MEST, TAS2R19, RFX4, KRTAP4-7, FFAR3,
EPSTI1, SORCS3, PARD6G, CSMD2, IFITM3, TIMM10, GBP3, GBP1, RSAD2, PROKR2, RTP4, SLC26A8, DCC, SLC35G6, IFITM2, NPTX1, BMPR1B, ADAMTS13
